Organism: Caenorhabditis elegans
Source: WormBase anatomy annotations

Genes expressed here (2):
- lin-17 (Frizzled-4): WBPaper00027345
- psa-3 (Transcriptional coregulator psa-3): WBPaper00027741

Structure: TR.pp
cell, which is the posterior descendent of TR.p.
Identifier: WBbt:0007016
Parent terms: is a post-embryonic cell
